GO term: adenosine catabolic process
Species: Xenopus tropicalis
Database: Gene Ontology annotations
Description: The chemical reactions and pathways resulting in the breakdown of adenosine, adenine riboside, a ribonucleoside found widely distributed in cells of every type as the free nucleoside and in combination in nucleic acids and various nucleoside coenzymes.
Identifier: GO:0006154
Synonyms: adenosine breakdown; adenosine catabolism; adenosine degradation
Parent terms: is a adenosine metabolic process; is a purine ribonucleoside catabolic process
Aspect: biological process
Evidence codes: IBA biological aspect of ancestor; IEA electronic annotation; ISS sequence or structural similarity

Genes annotated directly (4):
- ada (adenosine deaminase): acts upstream of or within, ISS | involved in, IBA
- ada.2 (adenosine deaminase, gene 2): involved in, IBA
- ada2 (adenosine deaminase 2): acts upstream of or within, IEA | involved in, IBA
- mapda (N6-Methyl-AMP deaminase): involved in, IBA
